Organism: Arabidopsis thaliana
Source: Gene Ontology annotations
Aspect: biological process
Evidence codes: IPI physical interaction

Genes annotated directly (1):
- AT1G07970 (cytochrome B561, amino-terminal protein): involved in, IPI with AT4G30840 PMID:39890949

GO term: nuclear pore complex assembly
The aggregation, arrangement and bonding together of a set of components to form a nuclear pore complex.
Identifier: GO:0051292
Synonyms: NPC assembly; nuclear pore assembly; nuclear pore biogenesis; nuclear pore biosynthesis; nuclear pore complex biogenesis; nuclear pore complex biosynthesis
Parent terms: is a nuclear pore organization; is a pore complex assembly
